Gene set: ACBD3-AS1
Species: Homo sapiens
Database: Enrichr library lncHUB lncRNA Co-Expression
Set type: genes whose expression correlates most with the named gene across public RNA-seq samples
Resource: https://amp.pharm.mssm.edu/lnchub/

Genes (100):
- ACBD3 (acyl-CoA binding domain containing 3)
- ADAR (adenosine deaminase RNA specific)
- ADIPOR1 (adiponectin receptor 1)
- ADNP2 (ADNP homeobox 2)
- ADSS2 (adenylosuccinate synthase 2)
- AHCTF1 (AT-hook containing transcription factor 1)
- ALG11 (ALG11 alpha-1,2-mannosyltransferase)
- ANKRD17 (ankyrin repeat domain 17)
- ARCN1 (archain 1 coat protein complex I subunit delta)
- ASCC3 (activating signal cointegrator 1 complex subunit 3)
- ASH1L (ASH1 like histone lysine methyltransferase)
- ASXL2 (ASXL transcriptional regulator 2)
- ATF6 (activating transcription factor 6)
- B3GALNT2 (beta-1,3-N-acetylgalactosaminyltransferase 2)
- B3GALT9 (beta-1,3-galactosyltransferase 9)
- BLZF1 (basic leucine zipper nuclear factor 1)
- BROX (BRO1 domain and CAAX motif containing)
- CAPRIN1 (cell cycle associated protein 1)
- CDC73 (cell division cycle 73)
- CEP350 (centrosomal protein 350)
- COPA (coat protein complex I subunit alpha)
- COPB2 (coat protein complex I subunit beta 2)
- CSNK1G1 (casein kinase 1 gamma 1)
- CSNK2A3 (casein kinase 2 alpha 3)
- CTNND1 (catenin delta 1)
- DDI2 (DDI proteasomal shuttling factor 2)
- DDX21 (DExD-box helicase 21)
- DHX9 (DExH-box helicase 9)
- EDEM3 (ER degradation enhancing alpha-mannosidase like protein 3)
- EIF2AK3 (eukaryotic translation initiation factor 2 alpha kinase 3)
- EIF3A (eukaryotic translation initiation factor 3 subunit A)
- ENTPD7 (ectonucleoside triphosphate diphosphohydrolase 7)
- EPRS1 (glutamyl-prolyl-tRNA synthetase 1)
- ETV3 (ETS variant transcription factor 3)
- EXOC8 (exocyst complex component 8)
- FAM120A (family with sequence similarity 120 member A)
- FBXO28 (F-box protein 28)
- FOXO3B (forkhead box O3B)
- GMCL2 (germ cell-less 2, spermatogenesis associated)
- GOLGA4 (golgin A4)
- GPD2 (glycerol-3-phosphate dehydrogenase 2)
- GSTCD (glutathione S-transferase C-terminal domain containing)
- HDLBP (high density lipoprotein binding protein)
- HEATR1 (HEAT repeat containing 1)
- HIVEP1 (HIVEP zinc finger 1)
- HMGXB4 (HMG-box containing 4)
- IARS2 (isoleucyl-tRNA synthetase 2, mitochondrial)
- IDE (insulin degrading enzyme)
- INTS7 (integrator complex subunit 7)
- IQGAP1 (IQ motif containing GTPase activating protein 1)
- KDM5B (lysine demethylase 5B)
- LTN1 (listerin E3 ubiquitin protein ligase 1)
- MFAP3 (microfibril associated protein 3)
- MISFA (mitochondrial sheath formation associated)
- MTDH (metadherin)
- NUP133 (nucleoporin 133)
- NUP98 (nucleoporin 98 and 96 precursor)
- PIGN (phosphatidylinositol glycan anchor biosynthesis class N)
- PRRC1 (proline rich coiled-coil 1)
- PRRC2C (proline rich coiled-coil 2C)
- RAB3GAP2 (RAB3 GTPase activating non-catalytic protein subunit 2)
- RBM27 (RNA binding motif protein 27)
- RNF111 (ring finger protein 111)
- SCYL2 (SCY1 like pseudokinase 2)
- SDE2 (spliceosome associated SDE2)
- SEC23IP (SEC23 interacting protein)
- SEC24A (SEC24 homolog A, COPII component)
- SEC24D (SEC24 homolog D, COPII component)
- SLAIN2 (SLAIN family member 2)
- SPDYA (speedy/RINGO cell cycle regulator family member A)
- SPOPL (speckle type BTB/POZ protein like)
- SPRTN (SprT-like N-terminal domain)
- SPTY2D1 (SPT2 chromatin protein domain containing 1)
- STRN (striatin)
- STX17 (syntaxin 17)
- TAF1A (TATA-box binding protein associated factor, RNA polymerase I subunit A)
- TAF1L (TATA-box binding protein associated factor 1 like)
- TAF2 (TATA-box binding protein associated factor 2)
- TAF5L (TATA-box binding protein associated factor 5 like)
- TMED7-TICAM2 (TMED7-TICAM2 readthrough)
- TMF1 (TATA element modulatory factor 1)
- TRIP11 (thyroid hormone receptor interactor 11)
- TRIP12 (thyroid hormone receptor interactor 12)
- TSNAX-DISC1 (TSNAX-DISC1 readthrough (NMD candidate))
- UBE3C (ubiquitin protein ligase E3C)
- UBN1 (ubinuclein 1)
- UEVLD (UEV and lactate/malate dehyrogenase domains)
- UGGT1 (UDP-glucose glycoprotein glucosyltransferase 1)
- UHMK1 (U2AF homology motif kinase 1)
- URB2 (URB2 ribosome biogenesis homolog)
- UTP25 (UTP25 small subunit processome component)
- WDR26 (WD repeat domain 26)
- YME1L1 (YME1 like 1 ATPase)
- ZBED6 (zinc finger BED-type containing 6)
- ZBTB11 (zinc finger and BTB domain containing 11)
- ZBTB41 (zinc finger and BTB domain containing 41)
- ZC3H11B (zinc finger CCCH-type containing 11B)
- ZFP91 (ZFP91 zinc finger protein, atypical E3 ubiquitin ligase)
- ZFP91-CNTF (ZFP91-CNTF readthrough (NMD candidate))
- ZNF845 (zinc finger protein 845)
